Relations of Homo sapiens SYNE3 in curated interaction databases, through Pathway Commons

SYNE3 interacts with AAAS (BioGRID) [PMID 34079125]; ABHD12 (BioGRID) [PMID 34079125]; ABLIM1 (BioGRID) [PMID 34079125]; ACSL3 (BioGRID) [PMID 34079125]; ADCY9 (BioGRID) [PMID 34079125]; ADPGK (BioGRID) [PMID 34079125]; AGO2 (BioGRID) [PMID 34079125]; AGPAT1 (BioGRID) [PMID 34079125]; ALDH3A2 (BioGRID) [PMID 34079125]; ALMS1 (BioGRID) [PMID 34079125]; ANAPC1 (BioGRID) [PMID 34079125]; ANKHD1 (BioGRID) [PMID 34079125]; ANKLE2 (BioGRID) [PMID 34079125]; ANKRD26 (BioGRID) [PMID 34079125]; APC (BioGRID) [PMID 34079125]; APMAP (BioGRID) [PMID 34079125]; APP (BioGRID) [PMID 34079125]; ARFGAP2 (BioGRID) [PMID 34079125]; ARFGAP3 (BioGRID) [PMID 34079125]; ARHGAP21 (BioGRID) [PMID 34079125]; ARHGAP29 (BioGRID) [PMID 34079125]; ARHGAP32 (BioGRID) [PMID 34079125]; ASPH (BioGRID) [PMID 34079125]; B4GAT1 (BioGRID) [PMID 34079125]; BCAP31 (BioGRID) [PMID 34079125].
SYNE3 interacts with BICD2 (BioGRID) [PMID 34079125]; BRCA2 (BioGRID) [PMID 34079125]; BRI3BP (BioGRID) [PMID 34079125]; C19orf44 (BioGRID) [PMID 34079125]; C1orf43 (BioGRID) [PMID 34079125]; C2CD3 (BioGRID) [PMID 34079125]; CA9 (BioGRID) [PMID 28692057]; CALR (BioGRID) [PMID 34079125]; CALU (BioGRID) [PMID 34079125]; CAMLG (BioGRID) [PMID 34079125]; CAMSAP1 (BioGRID) [PMID 34079125]; CAMSAP3 (BioGRID) [PMID 34079125]; CANX (BioGRID) [PMID 34079125]; CARD10 (BioGRID) [PMID 34079125]; CC2D1A (BioGRID) [PMID 34079125]; CCDC134 (BioGRID) [PMID 34079125]; CCDC138 (BioGRID) [PMID 34079125]; CCDC14 (BioGRID) [PMID 34079125]; CCDC15 (BioGRID) [PMID 34079125]; CCDC18 (BioGRID) [PMID 34079125]; CCDC47 (BioGRID) [PMID 34079125]; CCDC66 (BioGRID) [PMID 34079125]; CCDC85C (BioGRID) [PMID 34079125]; CCHCR1 (BioGRID) [PMID 34079125]; CCP110 (BioGRID) [PMID 34079125].
SYNE3 interacts with CCPG1 (BioGRID) [PMID 34079125]; CCSER2 (BioGRID) [PMID 34079125]; CDC23 (BioGRID) [PMID 34079125]; CDK5RAP2 (BioGRID) [PMID 34079125]; CDKAL1 (BioGRID) [PMID 34079125]; CENPE (BioGRID) [PMID 34079125]; CENPJ (BioGRID) [PMID 34079125]; CEP128 (BioGRID) [PMID 34079125]; CEP131 (BioGRID) [PMID 34079125]; CEP152 (BioGRID) [PMID 34079125]; CEP164 (BioGRID) [PMID 34079125]; CEP170B (BioGRID) [PMID 34079125]; CEP192 (BioGRID) [PMID 34079125]; CEP295 (BioGRID) [PMID 34079125]; CEP350 (BioGRID) [PMID 34079125]; CEP43 (BioGRID) [PMID 34079125]; CEP44 (BioGRID) [PMID 34079125]; CEP55 (BioGRID) [PMID 34079125]; CEP63 (BioGRID) [PMID 34079125]; CEP72 (BioGRID) [PMID 34079125]; CEP85 (BioGRID) [PMID 34079125]; CEP97 (BioGRID) [PMID 34079125]; CEPT1 (BioGRID) [PMID 34079125]; CGNL1 (BioGRID) [PMID 34079125]; CHID1 (BioGRID) [PMID 34079125].
SYNE3 interacts with CKAP4 (BioGRID) [PMID 34079125]; CLCC1 (BioGRID) [PMID 34079125]; CLGN (BioGRID) [PMID 34079125]; CLMN (BioGRID) [PMID 34079125]; CLN6 (BioGRID) [PMID 34079125]; CLPTM1L (BioGRID) [PMID 34079125]; CLUH (BioGRID) [PMID 34079125]; CNOT1 (BioGRID) [PMID 34079125]; CNOT10 (BioGRID) [PMID 34079125]; CNPY2 (BioGRID) [PMID 34079125]; CNPY3 (BioGRID) [PMID 34079125]; CNTROB (BioGRID) [PMID 34079125]; COL14A1 (BioGRID) [PMID 34079125]; COLGALT1 (BioGRID) [PMID 34079125]; COPA (BioGRID) [PMID 34079125]; CPD (BioGRID) [PMID 34079125]; CRYBG3 (BioGRID) [PMID 34079125]; CSNK1A1 (BioGRID) [PMID 34079125]; CSPP1 (BioGRID) [PMID 34079125]; CYLD (BioGRID) [PMID 34079125]; DCP1B (BioGRID) [PMID 34079125]; DCPS (BioGRID) [PMID 29478914]; DDOST (BioGRID) [PMID 34079125]; DDRGK1 (BioGRID) [PMID 34079125]; DHCR7 (BioGRID) [PMID 34079125].
SYNE3 interacts with DLG5 (BioGRID) [PMID 34079125]; DNAJB11 (BioGRID) [PMID 34079125]; DNAJB12 (BioGRID) [PMID 34079125]; DNAJC1 (BioGRID) [PMID 33957083]; DNAJC10 (BioGRID) [PMID 34079125]; DNAJC16 (BioGRID) [PMID 34079125]; DNAJC25 (BioGRID) [PMID 33957083]; DNAJC3 (BioGRID) [PMID 34079125]; DOCK4 (BioGRID) [PMID 34079125]; DOLPP1 (BioGRID) [PMID 34079125]; DST (BioGRID) [PMID 34079125]; EIF2AK3 (BioGRID) [PMID 34079125]; EIF4E2 (BioGRID) [PMID 34079125]; EIF4ENIF1 (BioGRID) [PMID 34079125]; ELOVL5 (BioGRID) [PMID 34079125]; EMC1 (BioGRID) [PMID 34079125]; EMD (BioGRID) [PMID 34079125]; ENTR1 (BioGRID) [PMID 34079125]; ERAP1 (BioGRID) [PMID 34079125]; ERAP2 (BioGRID) [PMID 34079125]; ERC1 (BioGRID) [PMID 34079125]; ERLIN2 (BioGRID) [PMID 34079125]; ERO1A (BioGRID) [PMID 34079125]; ERO1B (BioGRID) [PMID 34079125]; ERP29 (BioGRID) [PMID 34079125].
SYNE3 interacts with ERP44 (BioGRID) [PMID 34079125]; ESYT1 (BioGRID) [PMID 34079125]; ESYT2 (BioGRID) [PMID 34079125]; ETAA1 (BioGRID) [PMID 34079125]; EXPH5 (BioGRID) [PMID 34079125]; FAM193A (BioGRID) [PMID 34079125]; FAM83B (BioGRID) [PMID 34079125]; FAM83H (BioGRID) [PMID 34079125]; FARSA (BioGRID) [PMID 34079125]; FBF1 (BioGRID) [PMID 34079125]; FKBP10 (BioGRID) [PMID 34079125]; FNDC3A (BioGRID) [PMID 34079125]; FOXA1 (BioGRID) [PMID 30572598]; GAK (BioGRID) [PMID 34079125]; GALNT14 (BioGRID) [PMID 34079125]; GANAB (BioGRID) [PMID 34079125]; GARRE1 (BioGRID) [PMID 34079125]; GEN1 (BioGRID) [PMID 34079125]; GIGYF1 (BioGRID) [PMID 34079125]; GLI3 (BioGRID) [PMID 34079125]; GPATCH1 (BioGRID) [PMID 34079125]; GRAMD1A (BioGRID) [PMID 34079125]; GRAMD1B (BioGRID) [PMID 34079125]; GSE1 (BioGRID) [PMID 34079125]; GSK3B (BioGRID) [PMID 34079125].
SYNE3 interacts with GXYLT1 (BioGRID) [PMID 34079125]; H2BC5 (BioGRID) [PMID 34079125]; H3C1 (BioGRID) [PMID 34079125]; H3C10 (BioGRID) [PMID 34079125]; H3C11 (BioGRID) [PMID 34079125]; H3C12 (BioGRID) [PMID 34079125]; H3C2 (BioGRID) [PMID 34079125]; H3C3 (BioGRID) [PMID 34079125]; H3C4 (BioGRID) [PMID 34079125]; H3C6 (BioGRID) [PMID 34079125]; H3C7 (BioGRID) [PMID 34079125]; H3C8 (BioGRID) [PMID 34079125]; H4C1 (BioGRID) [PMID 34079125]; H4C11 (BioGRID) [PMID 34079125]; H4C12 (BioGRID) [PMID 34079125]; H4C13 (BioGRID) [PMID 34079125]; H4C14 (BioGRID) [PMID 34079125]; H4C15 (BioGRID) [PMID 34079125]; H4C16 (BioGRID) [PMID 34079125]; H4C2 (BioGRID) [PMID 34079125]; H4C3 (BioGRID) [PMID 34079125]; H4C4 (BioGRID) [PMID 34079125]; H4C5 (BioGRID) [PMID 34079125]; H4C6 (BioGRID) [PMID 34079125]; H4C8 (BioGRID) [PMID 34079125].
SYNE3 interacts with H4C9 (BioGRID) [PMID 34079125]; HAUS8 (BioGRID) [PMID 34079125]; HELZ (BioGRID) [PMID 34079125]; HGS (BioGRID) [PMID 34079125]; HLA-C (BioGRID) [PMID 34079125]; HM13 (BioGRID) [PMID 34079125]; HSD17B11 (BioGRID) [PMID 34079125]; HSP90B1 (BioGRID) [PMID 34079125]; HSPA13 (BioGRID) [PMID 34079125]; HSPA1A (BioGRID) [PMID 34079125]; HSPA1B (BioGRID) [PMID 34079125]; HSPA5 (BioGRID) [PMID 34079125]; HSPA7 (BioGRID) [PMID 34079125]; HYOU1 (BioGRID) [PMID 34079125]; IFFO1 (BioGRID) [PMID 34079125]; IFT74 (BioGRID) [PMID 34079125]; IGF2R (BioGRID) [PMID 34079125]; IKBIP (BioGRID) [PMID 34079125]; INA (BioGRID) [PMID 34079125]; IQCC (BioGRID) [PMID 34079125]; IRAK1 (BioGRID) [PMID 34079125]; ITGB1 (BioGRID) [PMID 34079125]; ITPR3 (BioGRID) [PMID 34079125]; ITPRID2 (BioGRID) [PMID 34079125]; JCAD (BioGRID) [PMID 34079125].
SYNE3 interacts with JPH1 (BioGRID) [PMID 34079125]; KANK2 (BioGRID) [PMID 34079125]; KCNQ5 (BioGRID) [PMID 34079125]; KIAA0753 (BioGRID) [PMID 34079125]; KIAA1217 (BioGRID) [PMID 34079125]; KIAA1671 (BioGRID) [PMID 34079125]; KIDINS220 (BioGRID) [PMID 34079125]; KIF14 (BioGRID) [PMID 34079125]; KIF7 (BioGRID) [PMID 34079125]; KPNA5 (BioGRID) [PMID 34079125]; KPNB1 (BioGRID) [PMID 34079125]; LAMB1 (BioGRID) [PMID 34079125]; LAMC1 (BioGRID) [PMID 34079125]; LATS1 (BioGRID) [PMID 34079125]; LATS2 (BioGRID) [PMID 34079125]; LEMD3 (BioGRID) [PMID 34079125]; LIMD1 (BioGRID) [PMID 34079125]; LINC00839 (BioGRID) [PMID 30631154]; LMAN1 (BioGRID) [PMID 34079125]; LMAN2 (BioGRID) [PMID 34079125]; LMNB1 (BioGRID) [PMID 34079125]; LMO7 (BioGRID) [PMID 34079125]; LONP1 (BioGRID) [PMID 34079125]; LPP (BioGRID) [PMID 34079125]; LRPAP1 (BioGRID) [PMID 34079125].
SYNE3 interacts with LZTS2 (BioGRID) [PMID 34079125]; MACF1 (BioGRID) [PMID 34079125]; MACO1 (BioGRID) [PMID 34079125]; MAGT1 (BioGRID) [PMID 34079125]; MANF (BioGRID) [PMID 34079125]; MESD (BioGRID) [PMID 34079125]; MIA2 (BioGRID) [PMID 34079125]; MIA3 (BioGRID) [PMID 34079125]; MIB1 (BioGRID) [PMID 34079125]; MIB2 (BioGRID) [PMID 34079125]; MINPP1 (BioGRID) [PMID 34079125]; MLEC (BioGRID) [PMID 34079125]; MOGS (BioGRID) [PMID 34079125]; MOXD1 (BioGRID) [PMID 34079125]; MPHOSPH9 (BioGRID) [PMID 34079125]; MTMR3 (BioGRID) [PMID 34079125]; N4BP2 (BioGRID) [PMID 34079125]; NAV1 (BioGRID) [PMID 34079125]; NBAS (BioGRID) [PMID 34079125]; NBR1 (BioGRID) [PMID 34079125]; NCKAP5L (BioGRID) [PMID 34079125]; NCLN (BioGRID) [PMID 34079125]; NCOR1 (BioGRID) [PMID 34079125]; NCOR2 (BioGRID) [PMID 34079125]; NCSTN (BioGRID) [PMID 34079125].
SYNE3 interacts with NDC1 (BioGRID) [PMID 34079125]; NEDD1 (BioGRID) [PMID 34079125]; NEMP1 (BioGRID) [PMID 34079125]; NENF (BioGRID) [PMID 34079125]; NIN (BioGRID) [PMID 34079125]; NMRAL1 (BioGRID) [PMID 31796584]; NOMO1 (BioGRID) [PMID 34079125]; NOTCH2 (BioGRID) [PMID 34079125]; NSDHL (BioGRID) [PMID 34079125]; NUCB1 (BioGRID) [PMID 34079125]; NUCB2 (BioGRID) [PMID 34079125]; NUP107 (BioGRID) [PMID 34079125]; NUP133 (BioGRID) [PMID 34079125]; NUP155 (BioGRID) [PMID 34079125]; NUP210 (BioGRID) [PMID 34079125]; NUP214 (BioGRID) [PMID 34079125]; NUP58 (BioGRID) [PMID 34079125]; NUP62 (BioGRID) [PMID 34079125]; NUP88 (BioGRID) [PMID 34079125]; NUP98 (BioGRID) [PMID 34079125]; OBI1 (BioGRID) [PMID 34079125]; OCRL (BioGRID) [PMID 34079125]; OFD1 (BioGRID) [PMID 34079125]; OSBPL8 (BioGRID) [PMID 34079125]; OTULINL (BioGRID) [PMID 31056421].
SYNE3 interacts with P3H1 (BioGRID) [PMID 34079125]; P4HA1 (BioGRID) [PMID 34079125]; P4HA2 (BioGRID) [PMID 34079125]; P4HB (BioGRID) [PMID 34079125]; PALB2 (BioGRID) [PMID 34079125]; PAN3 (BioGRID) [PMID 34079125]; PBXIP1 (BioGRID) [PMID 34079125]; PCNT (BioGRID) [PMID 34079125]; PCYOX1 (BioGRID) [PMID 34079125]; PDE3B (BioGRID) [PMID 34079125]; PDIA3 (BioGRID) [PMID 34079125]; PDIA4 (BioGRID) [PMID 34079125]; PDIA5 (BioGRID) [PMID 34079125]; PDIA6 (BioGRID) [PMID 34079125]; PDLIM7 (BioGRID) [PMID 34079125]; PDZD8 (BioGRID) [PMID 34079125]; PEX1 (BioGRID) [PMID 34079125]; PGRMC2 (BioGRID) [PMID 34079125]; PICALM (BioGRID) [PMID 34079125]; PIGK (BioGRID) [PMID 34079125]; PIGO (BioGRID) [PMID 34079125]; PIGS (BioGRID) [PMID 34079125]; PIGT (BioGRID) [PMID 34079125]; PIK3C2A (BioGRID) [PMID 34079125]; PKP2 (BioGRID) [PMID 34079125].
SYNE3 interacts with PLEC (BioGRID) [PMID 34079125]; PLEKHA7 (BioGRID) [PMID 34079125]; PLEKHG1 (BioGRID) [PMID 34079125]; PLK1 (BioGRID) [PMID 34079125]; PLOD1 (BioGRID) [PMID 34079125]; PLOD2 (BioGRID) [PMID 34079125]; PLOD3 (BioGRID) [PMID 34079125]; POFUT1 (BioGRID) [PMID 34079125]; POGLUT2 (BioGRID) [PMID 34079125]; POGLUT3 (BioGRID) [PMID 34079125]; POM121C (BioGRID) [PMID 34079125]; PPIB (BioGRID) [PMID 34079125]; PPP1R13B (BioGRID) [PMID 34079125]; PRDX4 (BioGRID) [PMID 34079125]; PRKCSH (BioGRID) [PMID 34079125]; PRNP (BioGRID) [PMID 36543142]; PROSER1 (BioGRID) [PMID 34079125]; PROSER3 (BioGRID) [PMID 34079125]; PRPF40A (BioGRID) [PMID 35271311]; PRRC2B (BioGRID) [PMID 34079125]; PSMC2 (BioGRID) [PMID 34079125]; PTPN1 (BioGRID) [PMID 34079125]; PTPN14 (BioGRID) [PMID 34079125]; PUM1 (BioGRID) [PMID 34079125]; RANBP2 (BioGRID) [PMID 34079125].
SYNE3 interacts with RAVER1 (BioGRID) [PMID 34079125]; RC3H1 (BioGRID) [PMID 34079125]; RCN1 (BioGRID) [PMID 34079125]; RCN2 (BioGRID) [PMID 34079125]; REEP2 (BioGRID) [PMID 34079125]; RGPD5 (BioGRID) [PMID 34079125]; RGPD6 (BioGRID) [PMID 34079125]; RINT1 (BioGRID) [PMID 34079125]; RPL15 (BioGRID) [PMID 34079125]; RPL18A (BioGRID) [PMID 34079125]; RPN1 (BioGRID) [PMID 34079125]; RPN2 (BioGRID) [PMID 34079125]; RTN1 (BioGRID) [PMID 34079125]; RTN3 (BioGRID) [PMID 34079125]; SAMD4B (BioGRID) [PMID 34079125]; SCFD1 (BioGRID) [PMID 34079125]; SCYL2 (BioGRID) [PMID 34079125]; SDF4 (BioGRID) [PMID 34079125]; SEC16A (BioGRID) [PMID 34079125]; SEC24A (BioGRID) [PMID 34079125]; SEC24B (BioGRID) [PMID 34079125]; SEC62 (BioGRID) [PMID 34079125]; SEC63 (BioGRID) [PMID 34079125]; SECISBP2 (BioGRID) [PMID 34079125]; SEL1L (BioGRID) [PMID 34079125].
SYNE3 interacts with SELENOT (BioGRID) [PMID 34079125]; SENP1 (BioGRID) [PMID 34079125]; SENP2 (BioGRID) [PMID 34079125]; SERPINH1 (BioGRID) [PMID 34079125]; SHKBP1 (BioGRID) [PMID 34079125]; SHROOM3 (BioGRID) [PMID 34079125]; SIL1 (BioGRID) [PMID 34079125]; SIPA1L1 (BioGRID) [PMID 34079125]; SIPA1L2 (BioGRID) [PMID 34079125]; SIPA1L3 (BioGRID) [PMID 34079125]; SLAIN1 (BioGRID) [PMID 34079125]; SLC35A3 (BioGRID) [PMID 34079125]; SLMAP (BioGRID) [PMID 34079125]; SMG7 (BioGRID) [PMID 34079125]; SMPD4 (BioGRID) [PMID 34079125]; SNAP47 (BioGRID) [PMID 34079125]; SNX19 (BioGRID) [PMID 34079125]; SORBS1 (BioGRID) [PMID 34079125]; SORBS2 (BioGRID) [PMID 34079125]; SPAG5 (BioGRID) [PMID 34079125]; SPATA2 (BioGRID) [PMID 34079125]; SPCS3 (BioGRID) [PMID 34079125]; SPICE1 (BioGRID) [PMID 34079125]; SQSTM1 (BioGRID) [PMID 34079125]; SRPRA (BioGRID) [PMID 34079125].
SYNE3 interacts with SSR1 (BioGRID) [PMID 34079125]; ST7 (BioGRID) [PMID 29395067, 34079125]; STBD1 (BioGRID) [PMID 34079125]; STIL (BioGRID) [PMID 34079125]; STIM1 (BioGRID) [PMID 34079125]; STIM2 (BioGRID) [PMID 34079125]; STT3A (BioGRID) [PMID 34079125]; STT3B (BioGRID) [PMID 34079125]; STX5 (BioGRID) [PMID 34079125]; STXBP4 (BioGRID) [PMID 34079125]; SUMF2 (BioGRID) [PMID 34079125]; SUN1 (BioGRID) [PMID 34079125]; SUN2 (IntAct/BioGRID) [PMID 33058875, 34079125]; SYNE1 (BioGRID) [PMID 34079125]; SYNE2 (IntAct/BioGRID) [PMID 33058875, 34079125]; SYNE4 (IntAct) [PMID 33058875]; SYNM (BioGRID) [PMID 34079125]; SYNRG (BioGRID) [PMID 34079125]; TAB2 (BioGRID) [PMID 34079125]; TACC1 (BioGRID) [PMID 34079125]; TANC2 (BioGRID) [PMID 34079125]; TAOK2 (BioGRID) [PMID 34079125]; TBK1 (BioGRID) [PMID 34079125]; TBKBP1 (BioGRID) [PMID 34079125]; TCF20 (BioGRID) [PMID 34079125].
SYNE3 interacts with TCHP (BioGRID) [PMID 34079125]; TEX2 (BioGRID) [PMID 34079125]; TFRC (BioGRID) [PMID 34079125]; TMCC3 (BioGRID) [PMID 34079125]; TMED10 (BioGRID) [PMID 34079125]; TMED2 (BioGRID) [PMID 34079125]; TMED4 (BioGRID) [PMID 34079125]; TMEM131 (BioGRID) [PMID 34079125]; TMEM131L (BioGRID) [PMID 34079125]; TMEM201 (BioGRID) [PMID 34079125]; TMEM209 (BioGRID) [PMID 34079125]; TMEM43 (BioGRID) [PMID 34079125]; TMT1A (BioGRID) [PMID 34079125]; TMTC3 (BioGRID) [PMID 34079125]; TMX1 (BioGRID) [PMID 34079125]; TMX3 (BioGRID) [PMID 34079125]; TMX4 (BioGRID) [PMID 34079125]; TNIP1 (BioGRID) [PMID 34079125]; TNRC6A (BioGRID) [PMID 34079125]; TNRC6B (BioGRID) [PMID 34079125]; TNRC6C (BioGRID) [PMID 34079125]; TOGARAM1 (BioGRID) [PMID 34079125]; TOP3B (BioGRID) [PMID 35748872]; TOR1A (BioGRID) [PMID 34079125]; TOR1AIP1 (BioGRID) [PMID 34079125].
SYNE3 interacts with TP53 (BioGRID) [PMID 34079125]; TP53BP2 (BioGRID) [PMID 34079125]; TRIM13 (BioGRID) [PMID 34079125]; TRIM37 (BioGRID) [PMID 34079125]; TRIM67 (BioGRID) [PMID 36215168]; TRIP6 (BioGRID) [PMID 34079125]; TRPM7 (BioGRID) [PMID 34079125]; TSC1 (BioGRID) [PMID 34079125]; TTC13 (BioGRID) [PMID 34079125]; TTC17 (BioGRID) [PMID 34079125]; TTK (BioGRID) [PMID 34079125]; TXNDC16 (BioGRID) [PMID 34079125]; TXNDC5 (BioGRID) [PMID 34079125]; TYW1 (BioGRID) [PMID 34079125]; UBB (BioGRID) [PMID 34079125]; UBE2J1 (BioGRID) [PMID 34079125]; UBXN4 (BioGRID) [PMID 34079125]; UFL1 (BioGRID) [PMID 34079125]; UGGT1 (BioGRID) [PMID 34079125]; UGGT2 (BioGRID) [PMID 34079125]; UGT8 (BioGRID) [PMID 34079125]; UNK (BioGRID) [PMID 34079125]; USP54 (BioGRID) [PMID 34079125]; VAPA (BioGRID) [PMID 34079125]; VAPB (BioGRID) [PMID 34079125].
SYNE3 interacts with VEZT (BioGRID) [PMID 34079125]; VPS13C (BioGRID) [PMID 34079125]; VRK2 (BioGRID) [PMID 34079125]; WDCP (BioGRID) [PMID 34079125]; XPR1 (BioGRID) [PMID 34079125]; YEATS2 (BioGRID) [PMID 34079125]; YKT6 (BioGRID) [PMID 34079125]; ZC3HAV1 (BioGRID) [PMID 34079125]; ZCCHC14 (BioGRID) [PMID 34079125]; ZCCHC2 (BioGRID) [PMID 34079125]; ZMPSTE24 (BioGRID) [PMID 34079125]; ZNF318 (BioGRID) [PMID 34079125]; ZNF598 (BioGRID) [PMID 34079125].
SYNE3 is in a complex with SUN1 (IntAct) [PMID 14681455, 22632968, 33058875, 33393904]; SUN2 (IntAct) [PMID 14681455, 22632968, 33058875, 33393904].